# cytoplasmic pattern recognition receptor signaling pathway

Organism: Homo sapiens
Source: Harmonizome dataset GO Biological Process Annotations
Set type: biological process
Association: gene-biological process associations from curated gene annotations
Measurement: association by literature curation

Any series of molecular signals generated as a consequence of a cytoplasmic pattern recognition receptor (PRR) binding to one of its physiological ligands. PRRs bind pathogen-associated molecular pattern (PAMPs), structures conserved among microbial species, or damage-associated molecular pattern (DAMPs), endogenous molecules released from damaged cells. (Gene Ontology, GO_0002753)

Genes (33):
CARD9, CASP8, CHUK, CYLD, IFIH1, IKBKB, IKBKG, IRAK1, IRAK2, IRF3, IRF7, ITCH, LSM14A, MAP2K6, MAP3K7, MAVS, NFKBIA, NOD1, NOD2, OTULIN, RELA, RIGI, RIPK2, RPS27A, TAB1,
TAB2, TAB3, TNFAIP3, TRAF6, UBA52, UBB, UBC, UBE2N

Link: http://amigo.geneontology.org/amigo/term/GO:0002753
